Transcription factor: Mybl1 (Myb proto-oncogene like 1) (part 1 of 2)
Species: Mus musculus
Database: UniBind robust binding sites
Method: ChIP-seq peaks with a well-placed motif match, within 1000 bases of a transcription start site; from most of the collection's experiments

Genes with a site, most supported first (4058):
Mybl1, Vcpip1, Gm39590, Mcmdc2, Paqr8, Phf3, Ptp4a1, Rab23, Prss39, Amer3, ENSMUSG00000045815, Kansl3, Cnnm4, Unc50, Coa5, Dnah7b, Slc39a10, ENSMUSG00000099608, Nabp1, Myo1b, 1700019A02Rik, Stk17b, Ccdc150, Sf3b1, Mars2,
Boll, 1700066M21Rik, 4930558J18Rik, Sgo2a, Capstert, Sumo1, Nop58, Mreg, Glb1l, Stk16, Agfg1, ENSMUSG00000093782, Eif4e2, Efhd1, Efhd1os, Mroh2a, Rbm44, ENSMUSG00000100253, Pask, Ppp1r7, Stk25, Gm28536, Dtymk, Gin1, Ppip5k2,
Clasp1, Gm27184, Tmem185b, Dbi, 3110009E18Rik, Htr5b, Actr3, Ubxn4, Cd55b, Cd55os, Dyrk3, Mdm4, Gm29257, Ube2t, Ipo9, Ddx59, 9230116N13Rik, Rnf2, ENSMUSG00000103238, Shcbp1l, Ier5, Qsox1, Tdrd5, ENSMUSG00000103705, Fam20b,
Ralgps2, ENSMUSG00000101905, Suco, Dnm3, ENSMUSG00000066752, Adcy10, Mpzl1, Tada1, Nuf2, Slamf7, Dcaf8, Adss2, 4930527J03Rik, Cox20, ENSMUSG00000086350, Hnrnpu, Sccpdh, Dnah14, ENSMUSG00000102234, Taf1a, D1Pas1, Gm37912, Spata17, Gpatch2, Cenpf,
Ints7, Dtl, Nek2, Gm38037, Akap12, 4930598N05Rik, Gm31904, Epm2a, ENSMUSG00000019865, Vta1, ENSMUSG00000110737, Gm33104, Bclaf1, ENSMUSG00000069713, Tbpl1, LOC139637970, Enpp1, Gm6906, 4930401C15Rik, Echdc1, ENSMUSG00000110830, ENSMUSG00000046463, Marcks, Cdk19, Cd164,
Cep57l1, Sesn1, Hace1, Gm40646, ENSMUSG00000112552, Hsf2, 4930467K11Rik, Ranbp2, Dnajb12, Tysnd1, Vps26a, Hnrnph3, Pbld2, Sirt1, Gm31181, Ado, Cabcoco1, Cdk1, ENSMUSG00000052426, Gstt2, Pcnt, Pcbp3, Adarb1, Sumo3, Gm49325,
Agpat3, ENSMUSG00000112641, Tektl1, Rnf126, Ptbp1, E130317F20Rik, Gpx4, Stk11, Pwwp3a, Dazap1, Rps15, Abhd17a, Gm29093, Adat3, Scamp4, Mob3a, Izumo4, Oaz1, Cactin, Smim24, Gna11, Eid3, 1500009L16Rik, 4930463O16Rik, Tcp11l2,
Rfx4, Fhl4, Tmem263, Prdm4, Gm6653, ENSMUSG00000112406, Sycp3, Gas2l3, Anks1b, Amdhd1, Ccdc38, Usp44, Cep83, Cep83os, Nudt4, Epyc, Csl, Gm35206, Zc3h11d, Lin7a, Bbs10, Atxn7l3b, ENSMUSG00000097185, Tbc1d15, Taf7l2,
Kcnmb4os1, Gm32235, Mdm2, Gm33677, Cand1, Msrb3, ENSMUSG00000086522, Gm48426, Slc16a7, 4930484H19Rik, Ddit3, ENSMUSG00000092384, LOC139637967, Nab2, ENSMUSG00000040195, ENSMUSG00000087163, Ptges3, Baz2a, Myl6b, Morc2a, Tug1, Hormad2, Ccdc117, Ankrd48, Pgam2,
Nudcd3, A730071L15Rik, Ppia, H2az2, Snora9, Snhg15, Pom121l12, 1700046C09Rik, Aftph, Fam161a, Pus10, Pex13, Ppp4r3b, Rps27a, Clhc1, Fem1al, Bod1, 4930524B15Rik, Ranbp17, 4930469K13Rik, 4930597A21Rik, Clint1, Sox30, Hnrnph1, 4933414I15Rik,
Hnrnpab, Rmnd5b, Fnip1, Gm2a, G3bp1, Larp1, Trim17, H2ac25, H2bc26, ENSMUSG00000106175, Trim11, 2310058D17Rik, Pld6, Cops3, Top3a, Smcr8, Tmem11, Slc47a2, Cenpv, Ubb, ENSMUSG00000087120, Zfp286, Mfsd6l, Myh10, Odf4,
Rangrf, Aurkb, Tmem107, Per1, Cntrob, Trappc1, Polr2a, Zzef1, Cyb5d2, Rpa1, Smyd4, Slc43a2, Myo1c, Gm45027, Ssh2, Suz12, Zfp207, Lig3, Gm11423, Ap2b1, Synrg, Usp32, Ppm1d, Dgke, Utp18,
Mbtd1, Spag9, Tob1, Luc7l3, Spata20, Rsad1, Kat7, Gm11520, Cbx1, Nfe2l1, Cdk5rap3, D030028A08Rik, Sp2, Kpnb1, Med1, Wipf2, Top2a, Dnajc7, Hspb9, Coa3, Cntd1, LOC666331, Hexim1, Spata32, Kansl1,
Cdc27, Myl4, Tlk2, Dcaf7, Tcam1, Cep95, Ddx5, ENSMUSG00000086078, Wipi1, Cdc42ep4, Dnai2, Kif19a, Mif4gd, Unk, Qrich2, Gm11739, Mfsd11, Srsf2, Dnah17, Baiap2, Gm11767, 0610009L18Rik, Actg1, Alyref, Anapc11,
Pcyt2, Ptchd3, Gm15643, Asxl2, 1110002L01Rik, Dnajc27, Cenpo, Ptrhd1, 2810032G03Rik, Gm48539, Lpin1, Gm49326, Ywhaq, Gm4419, Sox11, Cbll1, Gm29541, Atxn7l1, Prps1l1, Arl4a, Arl4aos, Dnajb9, Mir5627, Pnpla8, Gm47096,
Stxbp6, 1700008C04Rik, Gm40421, G2e3, Sptssa, Psma6, Ralgapa1, ENSMUSG00000046747, ENSMUSG00000092949, Slc25a21, Mipol1, Prps1l3, Mis18bp1, Dnaaf2, Klhdc1, Nemf, Arf6, ENSMUSG00000052673, Sav1, Ppm1a, Sertad4b-ps, Zbtb25, Zbtb1, Hspa2, 4930426I24Rik,
Fut8, ENSMUSG00000112150, Rdh11, Erh, Slc39a9, Gm26796, Med6, Ttc9, Pcnx1, Pnma1, Entpd5, Bbof1, Aldh6a1, Lin52, Syndig1l, Acyp1, Galc, Gm47439, Gpr68, Kif4-ps, Gon7, Gm28051, Ubr7, Gm20604, Cox8c,
Fam181a, Ppp4r4, Ak7, Ccnk, Setd3, Ccdc85c, Cyp46a1, Yy1, Gm34220, Mir154, Mir496a, Hsp90aa1, Rcor1, Eif5, Tdrd9, Zbtb42, Cdca4, Brf1, 9230104M06Rik, Pfkp, Wdr37, Gm48374, ENSMUSG00000114138, Edaradd, Mplkip,
Sugct, Trim27, ENSMUSG00000082396, Pom121l2, 4933404K08Rik, 4930557F10Rik, 4930586N03Rik, H4c8, Gm11335, H2bc7, H2ac7, ENSMUSG00000105924, H4c2, ENSMUSG00000075029, H2bc1, 4932702P03Rik, Pxdc1, Gm15908, Fam50b, Riok1, Cage1, Ranbp9, Dek, ENSMUSG00000114681, Id4,
Cenpp, Nol8, Cks2, Gm48190, 4921525O09Rik, Auh, Gm2762, Faf2, Prr7, Macroh2a1, Hnrnpa0, Hnrnpk, Rmi1, 4930455J16Rik, Gm47947, Isca1, ENSMUSG00000089875, Fbp1, Zfp367, Gm47513, Slc71a2, ENSMUSG00000110393, Cep72, ENSMUSG00000081816, Gm32351,
Zbed3, Hmgcr, 1700029F12Rik, Fam169a, Bdp1, Erbin, Gpbp1, ENSMUSG00000114536, Ddx4, Paip1, 4833420G17Rik, ENSMUSG00000072723, Gm26661, Rpp14, Pdhb, ENSMUSG00000114532, Atxn7, Thoc7, Il3ra, Slc4a7, Usp54, ENSMUSG00000099966, Kat6b, Dusp29, Vdac2,
Gm52992, Dlg5, ENSMUSG00000114207, Dnah12, Tasor, Sfmbt1, Glt8d1, Spcs1, Bap1, Phf7, Eaf1, Mettl6, Ankrd28, Ptpn20, Wapl, ENSMUSG00000115007, Gmfb, Fbxo34, Tmem260, Abhd4, Haus4, Acin1, 1700123O20Rik, Rnf212b, Dcaf11,
ENSMUSG00000053588, Gmpr2, Nedd8, Dhrs1, Nop9, Pspc1, 1700129C05Rik, Gm5142, Dleu2, ENSMUSG00000098626, ENSMUSG00000097997, Gm37820, Ints6, Pbk, Adam2, Kctd9, Cdca2, Pebp4, Ccar2, Nudt18, Cog3, Tsc22d1, Kbtbd6, ENSMUSG00000115422, Gm32455,
Gm31072, 1700100I10Rik, Mir17hg, Abcc4, Uggt2, Gm16835, ENSMUSG00000100585, Mroh2b, Nup155, Lmbrd2, Skp2, Rai14, 4930556M19Rik, Sub1, Mtmr12, Marchf11, Dap, Ropn1l, Gm49208, Laptm4b, Rgs22, Fbxo43, Rnf19a, Pabpc1, Ywhaz,
Klf10, Eny2, Nudcd1, Deptor, Tbc1d31, Zhx1, Gm29394, Rnf139, Gm49356, Gm36617, Sqle, 4933412E24Rik, Gm20740, ENSMUSG00000115676, Cyrib, ENSMUSG00000093387, Ago2, Mroh4, Them6, Ly6k, Gml, Gml2, Zfp41, ENSMUSG00000116288, Smpd5,
Scrt1, C030006K11Rik, Gm3787, ENSMUSG00000116260, Ankrd54, Ddx17, Cby1, Fam227a, Mrtfa, 4930483J18Rik, Xpnpep3, St13, L3mbtl2, Ndufb11b, Cyp2d26, ENSMUSG00000075511, Siral2, Pkdrej, Zbed4, Pim3, ENSMUSG00000093394, Mov10l1, Sco2, Cpt1b, Chkb,
ENSMUSG00000079242, Gm44502, Acr, Syt10, Prickle1, Arid2, Tmem106c, Pfkm, Senp1, ENSMUSG00000097150, Kansl2, Gm49442, Tuba1b, ENSMUSG00000116223, Fmnl3, Tmbim6, Racgap1, Eif4b, Espl1, Gm49479, Mir615, Cbx5, Hnrnpa1, Zfp263, Dnaja3,
Septin12, Pmm2, Tmem186, Hapstr1, Rpl39l, Socs1, Rmi2, Zc3h7a, ENSMUSG00000116520, Bmerb1, Ifitm7, Cep20, Mzt2, Spag6l, Ypel1, Rimbp3, Crkl, Thap7, Gm49785, Tra2b, Eif4a2, Snord2, Trp63, Gm49679, Fyttd1,
Rubcn, Adprh, ENSMUSG00000097576, 4932412D23Rik, Gramd1c, Atg3, Slc35a5, Slc9c1, Gm6903, Nectin3, 1700026J12Rik, Ccdc54, 4930542D17Rik, 1700116B05Rik, Nxpe3, Cep97, Gm49581, Cdc50c, Zfp654, Cggbp1, Speer2, 4930556C24Rik, ENSMUSG00000116556, Urb1, Cfap298,
ENSMUSG00000116607, Setd4, Prdm15, Zbtb21, Ldhal6b, Rsph3a, Gm1604a, Pde10a, 1700010I14Rik, Pabpc6, Qki, Prkn, Pacrg, Mrpl18, Tcp1, Dact2, Gm34510, Tbp, Psmb1, Chd1, Lnpep, Zfp54, Gm53023, Flywch1, Gm16275,
Pdpk1, Amdhd2, Pgp, Zfp598, Meiob, Spsb3, Nubp2, Cramp1, Ccdc154, Cacna1h, Tekt4, Rab40c, Gm16278, Crebrf, Phf1, Mir3083, Zbtb9, Gm50253, Stk38, Srsf3, Gm16196, Rnf8, ENSMUSG00000098374, ENSMUSG00000117376, Btbd9,
Gm50240, Gm50244, Rsph1, Pknox1, ENSMUSG00000093323, Gm50455, A530088E08Rik, Morc2b, Actl9, Abcf1, ENSMUSG00000118642, Pgk2, ENSMUSG00000117230, Tdrd6, Slc29a1, Polh, Xpo5, Zfp318, Dnph1, Mea1, Klhdc3, Cnpy3, Bicral, Gm20517, Bysl,
Med20, Nfya, Oard1, Tdrg1, AY702103, Tbc1d5, 4932415M13Rik, Sh3gl1, Hdgfl2, Ranbp3, Rfx2, Man2a1, Ppp4r1, ENSMUSG00000117229, Tgif1, Ndc80, Mettl4-ps1, Spdya, Memo1, Eif2ak2, Cdc42ep3, Gm17315, Hnrnpll, Srsf7, Ttc39d,
Gm4601, Calm2, Crem, Jcad, Cetn1, Osbpl1a, Ss18, Psma8, 1700001G01Rik, Ccdc178, 4930578E11Rik, Brd8, Kif20a, Cdc23, Hspa9, ENSMUSG00000118380, Matr3, Ankhd1, Pcdha2, Diaph1, Nr3c1, Pabpc2, ENSMUSG00000046487, Ftmt, Lmnb1,
C330018D20Rik, Ccdc192, 1700066O22Rik, Rps15-ps3, Gm50166, Ptpn2, Me2, Dym, Smad2, Katnal2, Gm30889, Gm50390, Tesmin, Ppp6r3, Rbm14, Gm21992, Eif1ad, Banf1, Snx32, Ap5b1, Fam89b, ENSMUSG00000043488, Neat1, ENSMUSG00000098974, ENSMUSG00000098986,
Tigd3, Ehd1, Gm14963, Sf1, ENSMUSG00000079467, Catsperz, Naa40, Gm17227, Mark2, Plaat5, Zbtb3, Tut1, Asrgl1, ENSMUSG00000024658, Incenp, ENSMUSG00000118100, Gm50324, Lrrc10b, Ddb1, Tkfc, Prpf19, Ms4a19, Zfp91, Lpxn, Gm44505,
Cep78, C130060C02Rik, Gm3443, 1110059E24Rik, Abhd17b, Smc5, Ptar1, Smarca2, Gm20616, Ak3, Ermp1, Uhrf2, Sgms1, Pcgf5, Hectd2, Pik3ap1, Arhgap19, Frat2, Mms19, Ubtd1, Morn4, Slc25a28, BC037704, Erlin1, Mrpl43,
Twnk, Gbf1, Cnnm2, Pcgf6, Cfap43, Add3, Shoc2, Bbip1, Zdhhc6, Dennd10, Mplkipl1, ENSMUSG00000118197, Meig1, Suv39h2, Sec61a2, ENSMUSG00000085818, Usp6nl, ENSMUSG00000118578, Gm13261, Mllt10, Dnajc1, Spag6, Otud1, Tprn, Anapc2,
Ssna1, C8g, Traf2, Camsap1, Dipk1b, Gm25541, Gm13421, Ddx31, Gtf3c4, Setx, Odf2, Sptan1, Lrrc8a, Crat, Ptpa, Abl1, Gm13427, LOC139307843, Pomt1, ENSMUSG00000086216, Golga2, Swi5, Fpgs, Hspa5, Gm35202,
Strbp, Golga1, Rif1, Arl6ip6, Prpf40a, ENSMUSG00000084938, 4930555B11Rik, Pkp4, ENSMUSG00000116244, Gm49462, Klhl23, Dync1i2, Sp3os, Atf2, Lnpk, ENSMUSG00000087205, ENSMUSG00000052371, Ift70b, Ift70a2, Ift70a1, Fkbp7, ENSMUSG00000084101, Ube2e3, Zdhhc5, Agbl2,
Mtch2, Ckap5, ENSMUSG00000085293, Gm13889, Ldlrad3, Nat10, Caprin1, Kif18a, Potefam1, Slc12a6, ENSMUSG00000096764, Ankrd63, Knl1, Ino80, Zfp106, Cdan1, AV039307, Ttbk2, Tubgcp4, Zscan29, Pdia3, Catsper2, Ctdspl2, Mageb3, Trim69,
Sord, Coxfa4l3, Myef2, Dut, Cep152, Usp8, Ncaph, Gm14244, Nphp1, Zc3h6, Vps16, Pced1a, Pank2, 1700026D11Rik, Nxt1, Gzf1, ENSMUSG00000074739, Gins1, LOC100125594, Tpx2, Kif3b, Mapre1, Uqcc1, Rbm39, Phf20,
Tgif2, 5730471H19Rik, Rpn2, Mroh8, Actr5, Srsf6, Tomm34, Pigt, Ube2c, ENSMUSG00000086453, Acot8, Zswim3, Ncoa5, B4galt5, Slc9a8, Ptpn1, Mocs3, Dpm1, ENSMUSG00000093752, Aurka, Cstf1, Ankrd60, 1700010B08Rik, Sycp2, Srms,
Pex2, 1700003N22Rik, Fabp9, Gm37389, Impa1, Lrrcc1, ENSMUSG00000082766, Gm31466, Tbl1xr1, Gm43672, Ect2, 1700125G22Rik, Gpr160, Ccdc39, Gm21388, Gm6639, Gm42923, Slc25a31, Hspa4l, Plk4, Larp1b, Gm31415, Elf2, Supt20, 1700007F19Rik,
ENSMUSG00000104586, Siah2, 4930593A02Rik, Gm8276, ENSMUSG00000102677, Gm35584, Ift80, Smc4, Trim59, B3galnt1, Gm25846, Etfdh, 4930579G24Rik, Lrat, Rbm46os, Cct3, Tsacc, Msto1, Thbs3, Mtx1, Pygo2, Rab13, Rps27, Them4, Tdrkh,
ENSMUSG00000097515, Gm42463, Snx27, Pogz, Rfx5, Cdc42se1, Mllt11, Hormad1, Mcl1, ENSMUSG00000097299, ENSMUSG00000097539, Spag17, Slc22a15, Sycp1, Lrig2, St7l, Capza1, Rbm15, ENSMUSG00000106359, Gnai3, ENSMUSG00000106108, Slc25a54, ENSMUSG00000105638, Cdc14a, Sass6,
Trmt13, Ndst3, 1700006A11Rik, 1700003H04Rik, Larp7, Zgrf1, Fam241a, Lef1, Lef1os1, Ppa2, Gm43254, H2az1, ENSMUSG00000105676, Eif4e, Mir1956, Pdha2, Selenof, Hs2st1, Dnai3, Ssx2ip, 4930555A03Rik, Zzz3, Srsf11, Lrrc40, Gm43362,
Bpnt2, 4930423M02Rik, ENSMUSG00000086052, Plekhf2, Tmem67, Rbm12b2, Gm11837, Nbn, Pnisr, Dnaja1, Mir207, Ubap2, Dcaf12, Tesk1, Arhgef39, Rnf38, Exosc3, Ppp3r2, Toporsl, Fktn, ENSMUSG00000085654, 1700042G15Rik, Ugcg, Slc31a2, Rgs3,
ENSMUSG00000087592, Ccdc171, Dennd4c, ENSMUSG00000087517, Nfia, Usp1, Atg4c, Dmrtb1, Coa7, Osbpl9, Foxe3, Efcab14, Faah, Mast2, Gpbp1l1, Nasp, Ccdc163, Mmachc, ENSMUSG00000094405, B4galt2, Gm12841, Cdc20, Ccdc30, Cited4, Exo5,
Rlf, 4933407E24Rik, 1700125G02Rik, Cdca8, Airim, Zmym6, ENSMUSG00000087470, CK137956, Ak2, Gm28874, Snora73a, Snora73b, Snhg3, Phactr4, Nudc, Pigv, Cep85, Zfp593, Stmn1, ENSMUSG00000092812, Mtfr1l, Rsrp1, Gm12982, ENSMUSG00000085002, 1700029M20Rik,
Gm13000, Srsf10, Eloa, Zbtb40, 1700037C06Rik, Gm13001, Wnt4, Crocc, Prdm2, Miip, Fv1, Mfn2, Tardbp, Acot7, Icmt, Rer1, Morn1, Mxra8os, Ints11, Cptp, Gatad1, Tmbim7, Cdk14, Gtpbp10, Tex47,
Dbf4, Slc25a40, Napepld, Hycc1, Wdr86, Rheb, Prkag2, 2900005J15Rik, Xrcc2, Gm42844, En2, Rbm33, Rnf32, Dnajb6, ENSMUSG00000053121, Agbl5, ENSMUSG00000107265, Ppm1g, Ppp1cb, Gm43312, Ywhah, Ctbp1, Nelfa, Mxd4, Nop14,
Grk4, Rgs12, 4930478P22Rik, Bloc1s4, Gm43701, Zbtb49, Lyar, Rab28, Cpeb2, Lcorl, ENSMUSG00000105459, Dhx15, 9230114K14Rik, ENSMUSG00000105903, Tbc1d1, Shisa3, ENSMUSG00000106947, Tmem165, Clock, Cep135, Cracd, Ppat, Paics, Spink2, Cenpc1,
Ccdc158, Cnot6l, Bmp2k, Gm9484, Gk2, ENSMUSG00000045238, Lin54, ENSMUSG00000088742, Nkx6-1, Klhl8, Zfp644, Gm28039, Tgfbr3, Brdt, Ube2d2b, Mtf2, Ccdc18, Tmed5, Ep400, Gm15559, Ttc28, Grk3, Coro1c, Tchp, Gm57857,
4930519G04Rik, Sppl3, Mlec, Cit, Ccdc60, Pebp1, Gm30657, 1700021F13Rik, Adam1b, ENSMUSG00000104999, Ppp1cc, Fam216a, Gpn3, Kdm2b, Diablo, Ccdc62, Mphosph9, Mtrfr, Kmt5a, Snrnp35, Ccdc92, Zfp664, Bri3bp, 4933438B17Rik, Slc15a4,
Gm43474, Glt1d1, Piwil1, ENSMUSG00000105483, Nupr2, Vkorc1l1, Kctd7, Rcc1l, B230377A18Rik, Eif4h, Tbl2, Tmem120a, 4933404O12Rik, Srrt, ENSMUSG00000106237, Epo, Gnb2, ENSMUSG00000090873, ENSMUSG00000029720, Fbxo24, Lrch4, Ppp1r35, Mepce, Ap4m1, Mcm7,
Gpc2, Stag3, Gm43720, Radil, Wipi2, Rbakdn, Spdye4a, ENSMUSG00000097287, Aimp2, ENSMUSG00000079109, Pan3, Katnal1, B3glct, Gm20619, Glcci1, A430035B10Rik, Ing3, Zfp800, Tnpo3, Tmem209, Ssmem1, Cep41, Akr1b1, Agbl3, Nup205,
Mtpn, Trim24, Luc7l2, Mkrn1, Gm10244, Ezh2, Zfp956, Zfp746, Atp6v0e2, 1700026J14Rik, Lrrc61, Repin1, Gm44965, Igf2bp3, Tra2a, Fam221a, Pals2, Hnrnpa2b1, Cbx3, Znrf2, Mindy4, Pde1c, Lancl2, Eif2ak3, Kdm3a,
4933431G14Rik, Tmsb10, Jkampl, 1700009C05Rik, Tex261, Smyd5, Cct7, Pradc1, Alms1, Tgfa, Gmcl1, Gm44036, Gfpt1, ENSMUSG00000108227, Kbtbd12, Mgll, ENSMUSG00000097730, Nr2c2, Kbtbd8, ENSMUSG00000085413, Nup50l, Prok2, Gm26748, Arl8b, Brpf1,
Gm43935, Ogg1, Gm15492, Ghrl, Gm44033, Zfand4, Gm44103, Hnrnpf, ENSMUSG00000042087, Zfp248, Fbxl14, Wnt5b, Rad52, ENSMUSG00000097831, Rimklb, Necap1, Lpcat3, Tpi1, Cdca3, Usp5, Acrbp, 4930557K07Rik, Mrpl51, Ncapd2, Tuba3a,
ENSMUSG00000056771, Itfg2, Fkbp4, Gm10069, Clec2m, Ybx3, Gpr19, 2810454H06Rik, Pbp2, Atf7ip, Gm44140, Wbp11, Plekha5, Bhlhe41, Fgfr1op2, Ints13, Sinhcaf, ENSMUSG00000085355, Tfpt, Prpf31, Rps9, Hspbp1, Cox6b2, Ube2s, U2af2,
Gm45133, Gm20715, Zfp110, Zfp446, Trim28, Mzf1, Selenow, Zfp541, Sae1, Calm3, Ccdc61, Mypop, ENSMUSG00000074355, Irf2bp1, Rsph6a, Opa3, Ppm1n, Clptm1, Vmn1r181, Xrcc1, Tex101, Lypd10, Zfp574, Cic, Prr19,
B9d2, Hnrnpul1, Pld3, 2310022A10Rik, Eid2, Plekhg2, Pak4, Samd4b, Hnrnpl, Gm44702, Fam98c, ENSMUSG00000099098, Ggn, Psmd8, Yif1b, Spint2, Dpf1, Gm26920, Zfp566, Zfp382, 1700020L13Rik, Wdr62, Arhgap33os, Arhgap33, Zbtb32,
Pmis2, Gapdhs, Cebpg, ENSMUSG00000108333, Tdrd12, AI987944, Gm17102, 1700028J19Rik, Gm36864, Atf5, ENSMUSG00000074141, Nup62, Irf3, Bcl2l12, Kash5, Dkkl1, Gys1, Ruvbl2, Tmem143, Syngr4, Odad1, Gm45442, Gtf2h1, Hps5, Ldha,
Ldhc, Spty2d1, Gm32031, Svip, Potefam2, Otud7a, 4930554H23Rik, 1810049I09Rik, Gm39027, Gm44686, Fam174b, ENSMUSG00000091890, Gm10619, ENSMUSG00000108448, Klhl25, Prc1, Whamm, Sh3gl3, Gm45089, Cfap161, Ccdc89, Tmem126a, Gm44907, Aqp11, Fhip1b,
Gm45885, Dnhd1, Nlrp14, Rbmxl2, Stk33, 1700095J03Rik, Akip1, Tmem41b, Wee1, Eif4g2, Pde3b, 4933406I18Rik, Arl6ip1, Coq7, Ccp110, Gm44966, Ldaf1, ENSMUSG00000109445, Abca14, Abca15, Pdzd9, ENSMUSG00000108935, ENSMUSG00000045928, Atxn2l, ENSMUSG00000108382,
Gm57854, Ino80e, Hirip3, Prrt2, Maz, Zfp771, Sephs2, Gm44729, Zfp688, Zfp668, Zfp646, Fus, Armc5, Zfp696, Fgfr2, Bub3, Adam12, Glrx3, Pnpla2, Kcnq1ot1, Nap1l4, Map2k7, Gm49320, Gm7461, Gm6410,
Arglu1, Mir7654, Mcf2l, Cul4a, Pcid2, Tfdp1, Coprs, Dlgap2, Gm37844, ENSMUSG00000110542, Gm35998, Vdac3, Adam18, Adam3, Adam5, Adam32, Nsd3, Ash2l, Thap1, Erlin2, ENSMUSG00000110154, ENSMUSG00000063932, Gm45861, Cfap97, Ing2,
ENSMUSG00000074357, Hmgb2, ENSMUSG00000110289, Galntl6, Klhl2, Tktl2, Pbx4, Upf1, Lsm4, Ccdc124, Rpl18a, Ocel1, Abhd8, Zfp617, Rab8a, Gm16091, Gm39197, Med26, Gab1, ENSMUSG00000109587, Noazfp, Mgat4d, Clgn, Dnajb1, Ddx39a,
Asf1b, Gm10644, Calr, ENSMUSG00000087685, 4921524J17Rik, 1700051O22Rik, ENSMUSG00000090043, Abcc12, Siah1a, ENSMUSG00000074178, Tent4b, Crnde, Gm30132, Gm30606, Mt2, Gm45774, Mt1, Cnot1, 4930513N10Rik, Gm5913, 4933400L20Rik, Cklf, Cbfb, B3gnt9, Fhod1,
Slc9a5, Kctd19, Lrrc36, Enkd1, 4933405L10Rik, Tsnaxip1, Ranbp10, Edc4, Chtf8, Utp4, Derpc, Hydin, ENSMUSG00000097409, Ddx19b, Zfp1, Tmem170, Dynlrb2, Hsbp1, Adad2, Gse1, 1700016A09Rik, Slc7a5, ENSMUSG00000074052, Banp, Gm27011,
Rnf166, Ctu2, Spg7, Spire2, Taf5l, Sprtn, Exoc8, Tsnax, Sipa1l2, Irf2bp2, 4930433N12Rik, Gm31138, Tmem123, Birc2, Yap1, Gm45494, Gm47051, 4930568E12Rik, Cep57, Cwc15, Kdm4d, Cep295, Deup1, Ppan, Kri1,
Cdkn2d, Ilf3, Smarca4, Prkcsh, Odad3, Anln, Dpy19l1, Gm47772, Dpy19l2, Septin7, Zbtb44, ENSMUSG00000111673, Prdm10, 4930517E14Rik, Tmem45b, St3gal4, 4930581F22Rik, Hyls1, Pate2, ENSMUSG00000101963, Usp2, Cbl, H2ax, ENSMUSG00000105072, Gm48853,
Hmbs, Tmem25, Gm48702, Hoatz, Mir34b, Mir34c, Arhgap20, 4933407I05Rik, Rdx, Ube2q2, Prmt2ip, Mpi, Tmem202, Spesp1, Pias1, Map2k5, Ints14, Dpp8, Snx1, Sltm, Aqp9, Gm32511, Aldh1a2, Mns1, Snap91,
Snhg5, 9430037G07Rik, 9330159M07Rik, Gm26611, Morf4l1, Paqr9, Atr, 1700065D16Rik, Gk5, Cep70, Gm38327, Nck1, Msl2, ENSMUSG00000099491, ENSMUSG00000085168, 4932413F04Rik, Gm38077, Aste1, Nek11, Gpr62, Zmynd10, Rassf1, ENSMUSG00000102324, 1700102P08Rik, Ndufaf3,
ENSMUSG00000092915, ENSMUSG00000103103, Mir191, Plxnb1, Map4, Scap, Setd2, 4930520O04Rik, Stt3b, Wdr48, Gm2449, Slc25a38, Rpsa, Gm24044, ENSMUSG00000111028, Ano10, Tcaim, 1110059G10Rik, Kif15, Ccr9, Slc6a20a, Gm17200, Ccnb3, Suv39h1, Usp11,
Gm28268, Lonrf3, Slc25a43, Steep1, Gm9, Cul4b, Stag2, Tex13d, Hs6st2, Magea14, Phf6, Pabir2, Rbmx, Tm9sf5, Magea13, Sox3, Fmr1, ENSMUSG00000098736, Tmem185a, Cetn2, Nsdhl, Bcap31, Abcd1, ENSMUSG00000015290, Tbl1x,
Cfap47, Srsf19, Tsga8, Dcaf8l, Zfx, Pdzd11, Kif4, Ercc6l, Pbdc1, Fndc3c1, Chmp1b2, Tent5d, Zfp711, Armcx1, Nxf2, Esx1, Prps1, Nxt2, Ribc1, Smc1a, Usp51, Scml1, Rbbp7, Ap1s2, Piga,
Msl3, Hccs, Gm15246, Rb1cc1, ENSMUSG00000090031, ENSMUSG00000102706, Gm19026, Cspp1, Gm15603, Ncoa2, Sdhaf4, ENSMUSG00000102495, Dnaaf6rt, ENSMUSG00000086727, Prss40, Fam178b, Mrpl30, Mitd1, Lonrf2, Tpp2, Dnah7c, Osgepl1, Asnsd1, Gm28551, Asdurf,
Dnah7a, Hecw2, Flacc1, Tmem237, ENSMUSG00000097573, Wdr12, Cyp20a1, Ccnyl1, 2810408I11Rik, Kansl1l, Myl1, Lancl1, Bard1, Fn1, Apol7d, ENSMUSG00000110712, Rpl37a, Tmbim1, Ctdsp1, Cnppd1, Retreg2, Gm6159, Cul3, Mff, ENSMUSG00000097564,
Trip12, Cab39, Armc9, Dgkd, Gm19582, Gm19589, Ift54, Septin2, Hdlbp, Sept2, Slco6d1, Zcchc2, Gm7160, Phlpp1, Gm20753, Inhbb, Ptpn4, Cfap221, ENSMUSG00000101275, Zranb3, R3hdm1, Cd55, ENSMUSG00000085526, Srgap2, Fam72a,
Slc41a1, Nucks1, Snrpe, Atp2b4, Inava, Zfp281, Platr23, Dhx9, Tor1aip2, Zbtb37, Gas5, Gm26224, Gm22357, Gm22489, Slc19a2, 4930568G15Rik, Tiprl, ENSMUSG00000103242, Gm16565, Mael, Atf6, ENSMUSG00000053925, Cfap126, Klhdc9, Pex19
